Disease: Large basal ganglia
Species: Homo sapiens
Database: DisGeNET, all sources
UMLS: C1859470
Class: Finding

Score 0.1 to 0.3 (41):
ATR, GRIK2, HNMT, NDST1, PIGC, CLIP1, SARS1, ST3GAL3, EZR, TUSC3, PRSS12, CRADD, AIMP1, MED23, TECR, WARS2, TUBB3, KDM5B, MAN1B1, TNIK, WASHC4, FRRS1L, DCPS, SLC45A1, CRBN,
RSRC1, CC2D1A, NSUN2, LINS1, FMN2, FERRY3, MBOAT7, FBXO31, ZC3H14, PGAP1, EDC3, LMAN2L, MED25, TRAPPC9, METTL23, B3GALNT2
